# High forehead

Organism: Homo sapiens
Source: DisGeNET, all sources
Class: Finding

Score 0.1 to 0.3 (211):
AARS1, ACTB, APC, ATP6V1A, ATP6V1B2, ATP7A, BMP4, BRAF, BUB1, BUB1B, CACNA1A, CACNA1B, CAMK2G, CBL, SERPINH1, CCND2, CDH1, CDH11, AP1S1, CLTC, CPT2, CTBP1, CTNND1, CTSK, DHCR7,
DNM1, ATN1, DVL1, EEF1A2, ELN, ERF, ETFA, ETFB, ETFDH, FBN1, FGF12, FGFR1, FGFR3, FGFR2, FLI1, MTOR, GABRB2, GABRG2, GATA4, GHR, GJA1, GLI3, GRIN2B, GRIN2D, GTF2I,
HBA1, HBA2, HIC1, HNRNPU, HSD17B4, IGBP1, KCNA2, KCNB1, KRAS, LBR, LETM1, LIMK1, LRP5, SMAD3, MAF, MEF2C, KMT2A, ALDH6A1, NFIB, NFIX, NRAS, NTRK2, PAFAH1B1, PRDX1, PEX1,
PEX6, PEX10, PEX12, PEX13, PEX14, PIK3CA, PIK3R2, PPP3CA, MAP2K1, MAP2K2, PTPN11, PEX19, PEX2, PEX5, RAF1, RASA2, RFC2, RIT1, RRAS, SCN3A, SCN8A, SKI, SLC1A2, SOS1, SOS2,
SOX9, STIM1, STXBP1, SYT1, TBX1, TBCE, TCF20, TRIO, TRPS1, TWIST1, UBE2A, CLIP2, WHCR, NSD2, NELFA, XRCC4, YWHAE, YWHAG, RNF113A, AP3B2, LZTR1, SMC1A, GNPAT, CUL4B, PEX3,
CNTNAP1, TP63, PEX11B, SYNGAP1, SYNJ1, AP1S2, BAZ1B, BUB3, TRIP13, PEX16, CRIPT, EIF2AK3, GTF2IRD1, CEP57, FRMPD4, FIG4, WASHC5, RBM8A, MED12, AKT3, HUWE1, APC2, SIX2, WDR4, CPLX1,
MRAS, CNKSR2, TRAK1, SATB2, SZT2, EXOSC2, KAT6B, SHPK, SIN3A, PARS2, MMACHC, NECAP1, SETBP1, TBL2, CYFIP2, SETD2, ANKRD11, GMNN, IFT52, ZDHHC9, ACTL6B, PIGT, WWOX, FGFRL1, BPNT2,
PHIP, ATAD3A, PEX26, VAC14, CPAP, THOC2, WDR35, TRPV4, BCORL1, NSD1, NXN, ARV1, TMEM237, UPF3B, GNPTAB, THOC6, TBL1XR1, UBA5, DHDDS, FBXO11, MED25, ANTXR1, ORAI1, ADAT3, NUS1,
DIS3L2, A2ML1, ARX, ARID2, EBF3, KANSL1, SLC13A5, UNC80, SH3PXD2B, HCN1, ALG11

UMLS: C0239676
